# acoustic neuroma

Organism: Drosophila melanogaster
Source: Alliance of Genome Resources disease annotations
Evidence codes: IEA electronic annotation

A benign SCHWANNOMA of the eighth cranial nerve (VESTIBULOCOCHLEAR NERVE), mostly arising from the vestibular branch (VESTIBULAR NERVE) during the fifth or sixth decade of life. Clinical manifestations include HEARING LOSS; HEADACHE; VERTIGO; TINNITUS; and FACIAL PAIN. Bilateral acoustic neuromas are associated with NEUROFIBROMATOSIS 2. (From Adams et al., Principles of Neurology, 6th ed, p673)

Associated genes (6):
- btl (breathless): marker via orthology, IEA based on FGFR1 (Hsa)
- Cyp303a1 (Cytochrome P450 303a1): implicated via orthology, IEA based on CYP2E1 (Hsa)
- htl (heartless): marker via orthology, IEA based on FGFR1 (Hsa)
- Mer (Merlin): marker via orthology, IEA based on NF2 (Hsa)
- phtm (phantom): implicated via orthology, IEA based on CYP2E1 (Hsa)
- Xpd (Xeroderma pigmentosum D): implicated via orthology, IEA based on ERCC2 (Hsa)

Further genes annotated to more specific terms (1):
- Snr1 (Snf5-related 1)

Identifier: DOID:12689
Synonyms: acoustic neurilemmoma; acoustic neurilemmomas; Acoustic Neurilemoma; acoustic neurilemomas; Acoustic Neurinoma; Acoustic Neurinomas
Parent terms: is a vestibulocochlear nerve disease; is a neurilemmoma; is a Otorhinolaryngologic Neoplasms
Child terms with annotated genes: vestibular schwannomatosis (2)
